TRA (Homo sapiens): relations recorded in curated interaction databases

TRA interacts with BAG6 (BioGRID) [PMID 21636303, 23246001, 24594942, 31904842]; CD2AP (BioGRID) [PMID 17823309]; DVL2 (BioGRID) [PMID 34299191]; EDEM3 (BioGRID) [PMID 29784879]; GET4 (BioGRID) [PMID 21636303]; HLA-A (BioGRID) [PMID 9586631]; HLA-DRB1 (BioGRID) [PMID 11877480]; KRT17 (BioGRID) [PMID 29859926]; NCOA6 (BioGRID) [PMID 10866662]; NSFL1C (BioGRID) [PMID 27785701]; PPARA (BioGRID) [PMID 19782026]; SEL1L (BioGRID) [PMID 18314878]; SH3KBP1 (BioGRID) [PMID 17823309]; SNTA1 (BioGRID) [PMID 15123239]; SYVN1 (BioGRID) [PMID 18314878]; TMUB1 (BioGRID) [PMID 35961308]; UBL4A (BioGRID) [PMID 21636303]; UBXN1 (BioGRID) [PMID 27785701]; USP19 (BioGRID) [PMID 19465887]; VCP (BioGRID) [PMID 21636303, 29655804]; WDR20 (BioGRID) [PMID 29655804]; YOD1 (BioGRID) [PMID 24068323].